# Positive Regulation of CD4-positive, Alpha-Beta T Cell Activation (GO:2000516)

Organism: Homo sapiens
Source: Enrichr library GO Biological Process 2026
Set type: genes annotated to a Gene Ontology biological process
Resource: http://www.geneontology.org/

Genes (13):
CD55, CD81, HLA-DRA, HLA-DRB1, HLA-DRB3, LGALS9, NCKAP1L, PRKCQ, SOCS1, TGFBR2, TNFSF4, XCL1, ZBTB7B
